procentriole
Mus musculus, Gene Ontology annotations

A cellular structure that is the site of a developing centriole, which will become a microtubule organizing center. During the canonical pathway of centriole duplication that occurs during the cell division cycle, procentrioles grow at the proximal ends of both mother and daughter centrioles. In the newly divided cells, the original mother and daughter centrioles become mother centrioles while the procentrioles become the new daughter centrioles. Procentrioles can also arise from de novo pathways that occur in multiciliated cells. In ciliated epithelial cells, numerous procentrioles arise form electron dense material referred to as fibrous granules and deuterosomes. The pathway of procentriole formation in multiciliated protists appears to be similar to that in mammalian multiciliated epithelium. In sperm of primitive land plants, multiple procentrioles are formed from a blepharoplast giving rise to multicilated sperm cells.

Identifier: GO:0120098
Parent terms: is a cellular anatomical structure; part of cytoplasm
Aspect: cellular component
Evidence codes: IEA electronic annotation; ISO sequence orthology

Genes annotated directly (3):
- Cep192 (centrosomal protein 192): located in, IEA; ISO
- Cep152 (centrosomal protein 152): located in, IEA; ISO
- Plk4 (polo like kinase 4): located in, IEA; ISO
